Transcription factor: CHCHD3 (coiled-coil-helix-coiled-coil-helix domain containing 3)
Species: Homo sapiens
Database: ChEA3 tissue library, circulatory
Content: genes co-expressed with the factor in samples of this tissue

Co-expressed genes (300):
MRPS9, TBCE, MLH1, VBP1, MRPL39, POC5, FUNDC1, RTN4IP1, DCAF13, ACTL6A, ZFP69, MRPL35, GNL2, TARS1, MRPS22, MTIF2, KANSL2, ORC5, NUP35, SLC25A14, SENP3-EIF4A1, ZNF410, DPM1, ZNF695, EIF2S1,
PRPF4, COQ3, NAE1, GNL3, COPS3, EIF3M, NUP37, AAGAB, HAT1, UTP14A, GHITM, TASP1, WDR53, NUP107, ELP4, AIMP2, UMPS, KATNA1, PSMC4, PSMD14, NIF3L1, TIMM8A, EBNA1BP2, SSBP1, MRPS35,
THOC5, APTX, UBE2T, BRIX1, RFC4, CCDC138, RPP40, TSFM, HSPA9, NUFIP1, EIF2B3, TSR1, KARS1, RP11-673C5.1, PDHX, RAE1, CCT2, GPHRB, CNBP, KIF18A, RARS1, NUP88, CCT5, NDUFS4, GCSHP5,
HMGN4, ZNF684, AATF, CSTF2, CKS1B, CDC123, DDX19B, LDHB, TAF1A, CDK5RAP1, DSN1, TIMM21, NUP54, MPHOSPH6, MTFR2, MRPL18, CENPS-CORT, GDAP1, IQCB1, LAS1L, BORA, RUVBL1, C6orf52, RABEPK, EXOSC10,
HYLS1, DNAJC9, PRPF3, NCAPH, LL22NC03-80A10.6, RGS20, FASTKD5, PPIH, SPA17, CNDP2, RPF2, CENPM, CEP15, NAT10, ORC3, NOP2, MRTO4, TTC4, RBBP8, HROB, FBXO4, TATDN1, ACTRT3, MRM2, BUD13,
EXOSC7, NSUN5, DRC5, YEATS4, SFXN4, PYM1, CCNB1, ZW10, PLRG1, MNS1, SAMD15, TIMCC, NIP7, PCMT1, LIN9, CTNNBL1, CPSF3, THAP9, PEX3, ACAT2, POLE2, MAGOHB, CDADC1, OSCP1, RP11-62J1.3,
RTCB, ZNF256, POLR1B, DUSP12, PIGC, GART, TPI1P2, GPN3, SLC25A17, TFB2M, PSMA5, IFT56, MRPL3, NOP56, BEX5, DKC1, RP9P, CCT8, PSME3IP1, LTV1, PMS2P4, BMS1, RPL12P14, PMS2P5, MRPL21,
DERA, CDC45, MRPL13, GEMIN2, RAN, SSC4D, RPL26L1, ZCCHC17, PRIMPOL, CENPW, MMADHC, STMN1P1, SDHB, NOP16, PRIM1, INTS12, AADAT, EEF2KMT, TMX2, PARK7, RP11-159D12.5, SUCLG1, NME1, PDCD5, CENPS,
WDR3, FAM86JP, PTTG1, DCPS, PRPF31, SF3A3, SLC22A16, EXOSC2, APOBEC3B, RFC2, DDX10, BCS1L, ENTR1, AL022067.1, OGFOD1, PSMD6, TRMT6, GGCT, RPA2, BIRC5, FASTKD3, EIF2S2, MELK, METTL1, ABCF2,
AK2, SARS1, CHEK2, NDUFAF2, CCDC34, EIF3I, GINS2, POLR2C, PA2G4, SLC25A19, MRPL2, DDX47, EXOSC5, SHLD2, SRBD1, MCUR1, FEN1, NOLC1, PRH1-PRR4, RFC5, RUVBL2, RNASEH1, TTI1, PSMC3, POLR2F,
ZCCHC4, IMP4, NIFK, KIF24, POLR3F, RAB41, VPS35, EXOSC9, CHMP5, HAUS7, BUD23, LIPT1, NARS2, NUP93, CGRRF1, POLR3C, RARS2, MRPS15, CCT7, GS1-124K5.12, XRCC6, ZFP69B, RPA3, UQCRH, MCRS1,
DDX31, TSR2, NSUN2, RBM19, POLR1E, PRDX1, AURKB, ZNF45, ANKMY2, RNF34, KNSTRN, DBIL5P, NELFCD, MRPL51, CCT6A2P, COG2, C1QBP, ADK, EBAG9, GPHRA, TAF12, RAD54B, BNIP1, PRMT5, TXNDC9
